Organism: Homo sapiens
Source: Harmonizome dataset Pathway Commons Protein-Protein Interactions
Set type: interacting protein
Association: protein-protein associations from low-throughput or high-throughput protein-protein interaction data
Measurement: association by data aggregation

Genes (49):
- CENPB (centromere protein B)
- CHD3 (chromodomain helicase DNA binding protein 3)
- CHD4 (chromodomain helicase DNA binding protein 4)
- CSNK2A1 (casein kinase 2 alpha 1)
- CSNK2A2 (casein kinase 2 alpha 2)
- CSNK2B (casein kinase 2 beta)
- EHMT2 (euchromatic histone lysine methyltransferase 2)
- ERCC6 (ERCC excision repair 6, chromatin remodeling factor)
- GATAD2A (GATA zinc finger domain containing 2A)
- GATAD2B (GATA zinc finger domain containing 2B)
- H2AX (H2A.X variant histone)
- HDAC1 (histone deacetylase 1)
- HDAC2 (histone deacetylase 2)
- IPO5 (importin 5)
- KAT2A (lysine acetyltransferase 2A)
- KAT2B (lysine acetyltransferase 2B)
- MBD3 (methyl-CpG binding domain protein 3)
- MTA1 (metastasis associated 1)
- MTA2 (metastasis associated 1 family member 2)
- MTA3 (metastasis associated 1 family member 3)
- MYC (MYC proto-oncogene, bHLH transcription factor)
- POLR1A (RNA polymerase I subunit A)
- POLR1B (RNA polymerase I subunit B)
- POLR1C (RNA polymerase I and III subunit C)
- POLR1E (RNA polymerase I subunit E)
- POLR1F (RNA polymerase I subunit F)
- POLR1G (RNA polymerase I subunit G)
- PPAN (peter pan homolog)
- PSME3 (proteasome activator subunit 3)
- RBBP4 (RB binding protein 4, chromatin remodeling factor)
- RBBP7 (RB binding protein 7, chromatin remodeling factor)
- RRN3 (RNA polymerase I transcription factor RRN3)
- RRP15 (ribosomal RNA processing 15 homolog)
- SET (SET nuclear proto-oncogene)
- SIRT1 (sirtuin 1)
- SMN2 (survival of motor neuron 2, centromeric)
- TAF12 (TATA-box binding protein associated factor 12)
- TAF1A (TATA-box binding protein associated factor, RNA polymerase I subunit A)
- TAF1B (TATA-box binding protein associated factor, RNA polymerase I subunit B)
- TAF1D (TATA-box binding protein associated factor, RNA polymerase I subunit D)
- TBP (TATA-box binding protein)
- TK1 (thymidine kinase 1)
- TP53 (tumor protein p53)
- TRIM24 (tripartite motif containing 24)
- TTF1 (transcription termination factor 1)
- TTR (transthyretin)
- UBC (ubiquitin C)
- UBTF (upstream binding transcription factor)
- UFD1 (ubiquitin recognition factor in ER associated degradation 1)

Gene list: TAF1C
TATA box binding protein (TBP)-associated factor, RNA polymerase I, C, 110kDa. Initiation of transcription by RNA polymerase I requires the formation of a complex composed of the TATA-binding protein (TBP) and three TBP-associated factors (TAFs) specific for RNA polymerase I. This complex, known as SL1, binds to the core promoter of ribosomal RNA genes to position the polymerase properly and acts as a channel for regulatory signals. This gene encodes the largest SL1-specific TAF. Multiple alternatively spliced transcript variants encoding different isoforms have been identified. [provided by RefSeq, Jul 2011] (NCBI Entrez Gene Database, 9013)
Link: http://www.ncbi.nlm.nih.gov/gene/9013
